# sensory organ cell

Organism: Drosophila melanogaster
Source: Alliance of Genome Resources curated wild-type expression
Further genes annotated only to more specific terms: 572

Any somatic cell (FBbt:00100318) that overlaps some sense organ (FBbt:00005155).

Genes expressed here (6):
- ac (achaete): (embryonic stage, RNA in situ) PMID:8458326
- cpo (couch potato): (embryonic stage 14, immunohistochemistry) PMID:11149916
- sc (scute): (embryonic stage, RNA in situ) PMID:8458326
- sca (scabrous): (pupal stage, in situ reporter) PMID:10207134; (larval stage, in situ reporter) PMID:10207134
- sens (senseless): (embryonic stage 11, immunohistochemistry) PMID:15147761
- Sumo (Small ubiquitin like modifier): (pupal stage P6, immunohistochemistry) PMID:10629064

Identifier: FBbt:00005163
Parent terms: is a somatic cell
Child terms with annotated genes: dorsal cibarial sense organ neuron (8); labral sense organ neuron (26); cone cell (42); pigment cell (40); ocellus corneagenous cell (1); ocellar retinula cell (14); scolopale cell (14); scolopidial ligament cell (7); chordotonal neuron (128); eyelet photoreceptor cell (11); dendritic cap cell (19); eye photoreceptor cell (152); lch5 cap attachment cell (8); lch5 ligament attachment cell (7); interommatidial cell (16); photoreceptor cell of Bolwig organ (13); eo sensory organ accessory cell (29); vch1/vch2 ventral attachment cell (1); adult antennal sensory neuron (133); external sense organ sensory neuron (221); larval gustatory receptor neuron of the dorsal pharyngeal sense organ (42); larval gustatory receptor neuron of the posterior pharyngeal sense organ (17); ventral cibarial sense organ neuron (17)
